protein O-acetylglucosaminyltransferase activity
Arabidopsis thaliana, Gene Ontology annotations

Catalysis of the reaction: UDP-N-acetyl-D-glucosamine + [protein]-L-serine = UDP + [protein]-3-O-(N-acetyl-D-glucosaminyl)-L-serine, or UDP-N-acetyl-D-glucosamine + [protein]-L-threonine = UDP + [protein]-3-O-(N-acetyl-D-glucosaminyl)-L-threonine.

Identifier: GO:0097363
Synonyms: O-GlcNAc transferase; O-linked N-acetylglucosaminyltransferase; OGTase; protein O-GlcNAc transferase activity; UDP-N-acetyl-D-glucosamine:protein-O-beta-N-acetyl-D-glucosaminyl transferase
Parent terms: is a acetylglucosaminyltransferase activity; is a catalytic activity, acting on a protein
Aspect: molecular function
Evidence codes: EXP inferred from experiment; IEA electronic annotation

Genes annotated directly (2):
- SPY (Tetratricopeptide repeat (TPR)-like superfamily protein): enables, IEA
- SEC (Tetratricopeptide repeat (TPR)-like superfamily protein): enables, EXP PMID:12136030; IEA
